Organism: Canis lupus familiaris
Source: Gene Ontology annotations
Aspect: biological process
Evidence codes: ISS sequence or structural similarity

Genes annotated directly (1):
- TPI1 (triosephosphate isomerase 1): involved in, ISS

GO term: methylglyoxal biosynthetic process
The chemical reactions and pathways resulting in the formation of methylglyoxal, CH3-CO-CHO, the aldehyde of pyruvic acid.
Identifier: GO:0019242
Synonyms: methylglyoxal anabolism; methylglyoxal biosynthesis; methylglyoxal formation; methylglyoxal synthesis
Parent terms: is a methylglyoxal metabolic process; is a ketone biosynthetic process; is a aldehyde biosynthetic process
